# HMGB2 (high mobility group box 2)

Organism: Homo sapiens
Source: RegNetwork

Targets (14):
- POU2F2 (POU class 2 homeobox 2)
- POU5F1 (POU class 5 homeobox 1)
- PGR (progesterone receptor)
- GZMA (granzyme A)
- GFI1B (growth factor independent 1B transcriptional repressor)
- CSNK1A1 (casein kinase 1 alpha 1)
- POU3F1 (POU class 3 homeobox 1)
- SET (SET nuclear proto-oncogene)
- RAG1 (recombination activating 1)
- TP53 (tumor protein p53)
- TNF (tumor necrosis factor)
- POU2F1 (POU class 2 homeobox 1)
- APEX1 (apurinic/apyrimidinic endodeoxyribonuclease 1)
- PRKDC (protein kinase, DNA-activated, catalytic subunit)
